# Coffin-Siris syndrome 12

Organism: Homo sapiens
Source: Rat Genome Database disease ontology annotations
Evidence codes: IAGP association of genotype and phenotype

A Coffin-Siris syndrome characterized by global developmental delay with variably impaired intellectual development, speech and language delay, and behavioral abnormalities, such as autism or hyperactivity that has material basis in heterozygous mutation in the BICRA gene on chromosome 19q13.33.

Genes annotated directly (1):
- BICRA (BRD4 interacting chromatin remodeling complex associated protein): IAGP from ClinVar; IAGP from OMIM; IAGP from ClinVar PMID:25741868; 3 more

Identifier: DOID:0112370
Synonyms: BICRA-RELATED CONDITION; CSS12
Parent terms: is a Coffin-Siris syndrome
